Organism: Homo sapiens
Source: Human Phenotype Ontology gene annotations

Genes with this phenotype in their diseases (2):
- AR (androgen receptor): Non-syndromic posterior hypospadias (ORPHA:95706, frequent)
- MAMLD1 (mastermind like domain containing 1): Non-syndromic posterior hypospadias (ORPHA:95706, frequent)

Phenotype: Ventral shortening of foreskin
Reduction in length of the ventral (lower) skin of prepuce of penis.
Identifier: HP:0012435
Parent terms: is a Abnormal preputium morphology
